GO term: negative regulation of stem cell population maintenance
Species: Gallus gallus
Database: Gene Ontology annotations
Description: Any process that stops, prevents or reduces the frequency, rate or extent of stem cell population maintenance.
Identifier: GO:1902455
Synonyms: down regulation of stem cell maintenance; down-regulation of stem cell maintenance; downregulation of stem cell maintenance
Parent terms: is a negative regulation of developmental process; is a negative regulation of multicellular organismal process; is a regulation of stem cell population maintenance
Regulates: negatively regulates stem cell population maintenance
Aspect: biological process
Evidence codes: IEA electronic annotation; ISS sequence or structural similarity

Genes annotated directly (3):
- WNT9B (Wnt family member 9B): involved in, IEA
- LOXL2 (lysyl oxidase like 2): involved in, IEA; ISS
- ZNF706 (zinc finger protein 706): involved in, ISS; IEA
